microRNA set: SPRR2A
Species: Homo sapiens
Database: miEAA, TransmiR Transcription factors precursor

microRNAs (2):
- hsa-mir-141
- hsa-mir-200c
